Organism: Mus musculus
Source: miEAA, miRTarBase mature

microRNAs (2):
- mmu-miR-7b-5p
- mmu-miR-425-5p

microRNA set: Gabbr1
